# negative regulation of insulin receptor signaling pathway (GO:0046627)

Organism: Mus musculus
Source: miEAA, GO Annotations indirect mature

microRNAs (146):
mmu-miR-101b-3p, mmu-miR-10a-5p, mmu-miR-10b-5p, mmu-miR-1187, mmu-miR-1192, mmu-miR-1195, mmu-miR-1198-5p, mmu-miR-1199-5p, mmu-miR-122-5p, mmu-miR-124-3p, mmu-miR-125b-5p, mmu-miR-126a-3p, mmu-miR-129-1-3p, mmu-miR-129-2-3p, mmu-miR-129-5p, mmu-miR-136-5p, mmu-miR-139-5p, mmu-miR-144-3p, mmu-miR-145a-5p, mmu-miR-149-5p, mmu-miR-155-3p, mmu-miR-155-5p, mmu-miR-15a-5p, mmu-miR-15b-5p, mmu-miR-16-5p,
mmu-miR-17-5p, mmu-miR-181a-5p, mmu-miR-1839-3p, mmu-miR-185-5p, mmu-miR-1907, mmu-miR-192-5p, mmu-miR-195a-5p, mmu-miR-1968-5p, mmu-miR-19a-3p, mmu-miR-19b-3p, mmu-miR-203-3p, mmu-miR-204-5p, mmu-miR-205-5p, mmu-miR-211-5p, mmu-miR-215-5p, mmu-miR-223-3p, mmu-miR-23a-3p, mmu-miR-23b-3p, mmu-miR-24-3p, mmu-miR-290a-5p, mmu-miR-291a-3p, mmu-miR-291b-3p, mmu-miR-292a-5p, mmu-miR-294-3p, mmu-miR-295-3p,
mmu-miR-296-3p, mmu-miR-297a-5p, mmu-miR-297b-3p, mmu-miR-298-5p, mmu-miR-301b-3p, mmu-miR-302a-3p, mmu-miR-302b-3p, mmu-miR-302d-3p, mmu-miR-3058-5p, mmu-miR-3060-3p, mmu-miR-3073a-5p, mmu-miR-3082-5p, mmu-miR-3084-3p, mmu-miR-3086-3p, mmu-miR-3087-3p, mmu-miR-3089-5p, mmu-miR-30e-5p, mmu-miR-3102-3p, mmu-miR-3110-5p, mmu-miR-322-5p, mmu-miR-324-3p, mmu-miR-329-3p, mmu-miR-339-5p, mmu-miR-340-5p, mmu-miR-343,
mmu-miR-344-3p, mmu-miR-3470b, mmu-miR-3473a, mmu-miR-3473c, mmu-miR-350-3p, mmu-miR-351-5p, mmu-miR-362-3p, mmu-miR-362-5p, mmu-miR-380-5p, mmu-miR-3971, mmu-miR-425-5p, mmu-miR-451a, mmu-miR-466a-3p, mmu-miR-466a-5p, mmu-miR-466d-3p, mmu-miR-466d-5p, mmu-miR-466e-3p, mmu-miR-466e-5p, mmu-miR-466f-3p, mmu-miR-466h-5p, mmu-miR-466i-3p, mmu-miR-466i-5p, mmu-miR-466j, mmu-miR-466k, mmu-miR-466l-5p,
mmu-miR-466m-3p, mmu-miR-466m-5p, mmu-miR-466n-3p, mmu-miR-466n-5p, mmu-miR-466o-3p, mmu-miR-466p-5p, mmu-miR-466q, mmu-miR-467f, mmu-miR-467g, mmu-miR-483-5p, mmu-miR-495-3p, mmu-miR-497a-5p, mmu-miR-503-5p, mmu-miR-504-5p, mmu-miR-5101, mmu-miR-511-3p, mmu-miR-5120, mmu-miR-5125, mmu-miR-532-3p, mmu-miR-590-3p, mmu-miR-665-3p, mmu-miR-668-3p, mmu-miR-669c-3p, mmu-miR-669f-3p, mmu-miR-669m-3p,
mmu-miR-669m-5p, mmu-miR-670-5p, mmu-miR-682, mmu-miR-692, mmu-miR-706, mmu-miR-709, mmu-miR-741-3p, mmu-miR-758-3p, mmu-miR-759, mmu-miR-7a-1-3p, mmu-miR-7a-2-3p, mmu-miR-7a-5p, mmu-miR-7b-5p, mmu-miR-804, mmu-miR-875-5p, mmu-miR-876-5p, mmu-miR-882, mmu-miR-883a-3p, mmu-miR-883a-5p, mmu-miR-883b-3p, mmu-miR-9-5p
